Organism: Danio rerio
Source: Alliance of Genome Resources curated wild-type expression
Aspect: zebrafish anatomy

Genes expressed here (6):
- dlc (deltaC): (Segmentation:5-9 somites, RNA in situ) PMID:17555741
- dlx3b (distal-less homeobox 3b): (Gastrula:Bud, RNA in situ) PMID:21264220
- dlx4b (distal-less homeobox 4b): (Gastrula:Bud, RNA in situ) PMID:21264220
- evx1 (even-skipped homeobox 1): (Pharyngula:Prim-15, RNA in situ) PMID:23213452; (Pharyngula:Prim-5, RNA in situ) PMID:23213452
- prickle1a (prickle homolog 1a): (Gastrula:90%-epiboly, RNA in situ) PMID:12874125
- six3b (SIX homeobox 3b): (Segmentation:5-9 somites, RNA in situ) PMID:9655819; (Segmentation:1-4 somites, RNA in situ) PMID:9655819

Structure: ectodermal cell
A cell of the outer of the three germ layers of the embryo.
Identifier: ZFA:0009137
Synonyms: ectoderm cell
Parent terms: is a anatomical entity; is a cell; part of ectoderm
